Organism: Homo sapiens
Source: Probes & Drugs

Targets (4):
- PRKCD (protein kinase C delta): biochemical pActivity 9.49
- PRKCA (protein kinase C alpha): activator
- PRKCG (protein kinase C gamma): biochemical pActivity 8.7
- PRKCH (protein kinase C eta): biochemical pActivity 10.0

Compound: Teleocidin B4
